Gene list: mitotic spindle orientation checkpoint (GO:0031578)
Species: Saccharomyces cerevisiae
Database: YeastEnrichr library GO Biological Process 2018
Set type: genes annotated to a Gene Ontology biological process

Genes (14):
- BUB2 (Bub2p)
- KIN4 (putative serine/threonine protein kinase KIN4)
- ARP1 (actin-related protein 1)
- KAR9 (Kar9p)
- LTE1 (mitotic regulator LTE1)
- BUD2 (GTPase-activating protein BUD2)
- BMH1 (14-3-3 family protein BMH1)
- DMA2 (ubiquitin-conjugating protein DMA2)
- TEM1 (Ras family GTPase TEM1)
- BIM1 (microtubule-binding protein BIM1)
- BFA1 (Bfa1p)
- DMA1 (ubiquitin-conjugating protein DMA1)
- SPC72 (gamma-tubulin complex subunit SPC72)
- RTS1 (protein phosphatase 2A regulatory subunit RTS1)
